Gene list: abnormal fatty acid oxidation
Species: Mus musculus (genes given as human orthologs)
Database: Harmonizome dataset MPO Gene-Phenotype Associations
Description: anomaly in the process of removal of one or more electrons from a fatty acid, with or without the concomitant removal of a proton or protons, by reaction with an electron-accepting substance, by addition of oxygen or by removal of hydrogen. (Mammalian Phenotype Ontology, MP_0010953)
Link: http://www.informatics.jax.org/searches/Phat.cgi?id=MP:0010953
Set type: phenotype
Association: gene-phenotype associations from phenotyping studies of knockout mice
Measurement: association by various assays depending on phenotype

Genes (16):
OMA1, TBC1D1, RGS16, PLIN5, AKT1, ACADS, LCLAT1, HADH, CERS6, CEACAM1, ACOT11, MFSD2A, ACACB, C5AR2, PANK1, PPARA
